# Congenital myopathy, Paradas type

Organism: Homo sapiens
Source: Orphanet rare diseases and associated genes

A rare congenital muscular dystrophy characterized by early onset of hypotonia, delayed motor development, and variably progressive generalized muscle weakness. Predominant involvement of pelvic and neck flexor muscles has been reported, as well as early involvement of hamstrings and medial gastrocnemius visible on muscle MRI. Serum creatine kinase levels are markedly elevated (in some cases already from early childhood). Muscle biopsy shows absence of dysferlin.

Associated genes (1):
- DYSF (dysferlin): disease-causing germline mutation(s), PMID:19084402

Identifier: ORPHA:199329
Parent terms: is a Congenital muscular dystrophy; is a Qualitative or quantitative defects of dysferlin
